Organism: Mus musculus
Source: miEAA, miRTarBase mature

microRNAs (1):
- mmu-miR-541-5p

microRNA set: Ephb1
